PMC8299217-mmc3.xlsx-Early Resp FOXJ1 High Ciliated-Unnamed 6 FOXJ1
Homo sapiens, Enrichr library Rummagene transcription factors

Study: PMC8299217
Set type: gene sets mined from supplementary tables of open-access papers
Resource: https://rummagene.com/

Genes (235):
ABHD2, ADH1A, ADH1B, ADH1C, AHNAK, AHNAK2, ALDH3A2, ANXA3, ANXA4, APBB1, APOD, ATP6V1D, BAG3, BAIAP3, BCO2, BHLHE40, BPIFB1, C3, CALR, CAPN2, CCDC24, CCDC33, CCDC80, CCN1, CCNL1,
CD200R1, CD200R1L, CD74, CD99, CDHR3, CDKN1A, CDKN2AIP, CEP126, CFAP126, CFAP263, CFAP276, CFAP36, CFAP45, CFAP53, CFD, CKB, CLCN3, CLU, CLXN, CNPY3, COBL, CRLF1, CROCC2, CTSD, CYP4B1,
DDX3Y, DEDD2, DHCR24, DNAJA4, DNAJB1, DNAJB2, DSG2, DYNLL1, DYNLRB2, ENKUR, ENPP5, ERBB4, ERP29, FABP6, FANK1, FAU, FHAD1, FKBP5, FLNB, FTL, GADD45B, GCLC, GSTA1, GSTA2, GSTA3,
GSTA5, HMGB2, HMGCR, HOMER2, HP1BP3, HSPA8, HSPB1, HSPH1, ICAM1, ID1, ID2, ID3, ID4, IER5, IFI27, IFI27L1, IFI27L2, IFITM2, IFITM3, IFT140, IL33, INHBB, INSIG1, IQGAP2, JUN,
KCNE3, KIAA1671, KIAA2012, KLF10, KRT18, KRT19, KRT7, KTN1, LBH, LCN2, LDLR, LDLRAD1, LGALS3BP, LPIN1, LPIN2, LRP11, LRPAP1, LRRC10B, MAFF, MAPK8IP1, METRN, METTL27, MGLL, MICOS10-NBL1, MLEC,
MPC2, MS4A8, MT1X, MT2A, MTCH1, MTSS1, MUC15, MUC16, NBL1, NELL2, NFE2L1, NFIC, NFKBIA, NIBAN1, NOL6, NWD1, OAZ1, ODAD3, OGA, OSBPL6, P4HA2, PABPC1, PABPC3, PAQR8, PBXIP1,
PDE4DIP, PDK4, PFKFB3, PIM3, PKIB, POLR2I, PPDPF, PPIL6, PPL, PPP1CB, PPP3CA, PRKX, PRKY, PROM1, PRPF38B, PSAP, PSCA, PTP4A1, QSOX1, RAB11FIP1, RALGAPA2, RBM3, RHOB, RHOU, RIBC1,
RIBC2, RNF145, RSPH1, RSRP1, RTN3, S100A8, S100A9, SAA1, SAA2, SANBR, SCGB2A1, SCGB2A2, SCNN1A, SCO2, SELENOP, SGK1, SHROOM3, SLC23A1, SLC25A36, SLC43A2, SLC44A4, SLC66A2, SLC6A8, SLPI, SMC1A,
SOCS3, SORD, SPON2, SPR, SPTLC2, SQLE, SRD5A2, SRPX2, ST6GAL1, SUMF2, SUN1, TBC1D8, TEKT1, TFCP2L1, TFF3, TM7SF3, TMEM50B, TMSB10, TNFAIP2, TNFSF10, TOB2, TPPP3, TRIB1, TSC22D3, TXNIP,
UBA1, VILL, VSTM2L, WEE1, WFDC2, XAF1, XBP1, YBX3, ZBTB16, ZBTB7A
